# Childhood Ganglioglioma

Organism: Homo sapiens
Source: DisGeNET, all sources
Class: Neoplastic Process

Score 0.1 to 0.3 (1):
- BRAF (B-Raf proto-oncogene, serine/threonine kinase)

Score below 0.1, mostly text-mined (37):
TP53 IDH1 KIAA1549 CDKN2A DIAPH2 IDH2 LIF TSC2 SGSM3 AFP ALK AR CD34 CDKN2D DCX EPHB2 F9 GLI2 MGMT MYBL1 NBN NTRK2 PAX3 MAPK1 REG1A
TLE4 TSC1 QKI GLS2 IL23A NSD1 PINK1 EHMT1 PDIK1L MIR217 H3P13 H3P10

UMLS: C1332969
